Organism: Aspergillus nidulans FGSC A4
Source: Gene Ontology annotations
Aspect: cellular component
Evidence codes: IEA electronic annotation

Genes annotated directly (1):
- trm8 (tRNA (guanine46-N7)-methyltransferase): part of, IEA

GO term: tRNA (m7G46) methyltransferase complex
A protein complex involved in the catalysis of the formation of the modified nucleotide 7-methylguanine (at position 46 in certain tRNAs, such as tRNA(phe) and tRNA(met). In yeast, it is a heterotetramer of two subunits, Trm8 (catalytic) and Trm82 (WD repeat).
Identifier: GO:0106143
Synonyms: Trm8-Trm82 complex; tRNA (m7G46) methyltransferase; tRNA m7G methylation complex
Parent terms: is a tRNA methyltransferase complex
